mesoderm formation
Homo sapiens, Harmonizome dataset GO Biological Process Annotations 2015

The process that gives rise to the mesoderm. This process pertains to the initial formation of the structure from unspecified parts. (Gene Ontology, GO_0001707)

Link: http://amigo.geneontology.org/amigo/term/GO:0001707
Set type: biological process

Genes (34):
ACVR1, AXIN1, BMP7, BMPR1A, BMPR2, CHRD, CRB2, DKK1, ECSIT, EOMES, EPHA2, EXT2, FOXC1, HAND1, HTT, LEF1, MACF1, NF2, NOG, NR4A3, POFUT2, PRKACA, PRKAR1A, SCX, SMAD2,
SMAD3, SNAI1, SRF, TBX20, TBX6, TLX2, TWSG1, WLS, WNT3
